Gene set: regulation of neuron death (GO:1901214)
Species: Danio rerio
Database: FishEnrichr library GO Biological Process 2018
Set type: genes annotated to a Gene Ontology biological process

Genes (14):
clu, foxo3a, sarm1, scrt2, birc5b, msx1b, epas1b, phf8, hm13, birc5a, sppl3, rilpl1, park7, grinab
